negative regulation of Lewy body formation
Homo sapiens, Gene Ontology annotations

Any process that stops, prevents or reduces the frequency, rate or extent of Lewy body formation.

Identifier: GO:0140123
Parent terms: is a negative regulation of inclusion body assembly; is a regulation of Lewy body formation
Regulates: negatively regulates Lewy body formation
Aspect: biological process
Evidence codes: ISS sequence or structural similarity

Genes annotated directly (1):
- IFNB1 (interferon beta 1): involved in, ISS
